# glycine transport (GO:0015816)

Organism: Danio rerio
Source: FishEnrichr library GO Biological Process GeneRIF Predicted zscore
Set type: genes predicted for the term from their co-expression with genes already linked to it

Genes (88):
- isl2a (ISL LIM homeobox 2a)
- tmod4 (tropomodulin 4 (muscle))
- arhgap1 (Rho GTPase activating protein 1)
- cdh2 (cadherin 2, type 1, N-cadherin (neuronal))
- tfap2a (transcription factor AP-2 alpha)
- shox (shox homeobox)
- tox (thymocyte selection-associated high mobility group box)
- rab11a (RAB11a, member RAS oncogene family)
- myo18aa (myosin XVIIIAa)
- evx2 (even-skipped homeobox 2)
- cav3 (caveolin 3)
- cntn1b (contactin 1b)
- isl1a (ISL LIM homeobox 1a)
- smyd1b (SET and MYND domain containing 1b)
- gamt (guanidinoacetate N-methyltransferase)
- stac3 (SH3 and cysteine rich domain 3)
- cacna1aa (calcium voltage-gated channel subunit alpha1 Aa)
- rapsn (receptor-associated protein of the synapse, 43kD)
- fgfr2 (fibroblast growth factor receptor 2)
- mab21l1 (mab-21-like 1)
- fabp2 (fatty acid binding protein 2, intestinal)
- thbs4b (thrombospondin 4b)
- col11a2 (collagen, type XI, alpha 2)
- gpx4a (glutathione peroxidase 4a)
- matn1 (matrilin 1)
- vsx2 (visual system homeobox 2)
- pax6b (paired box 6b)
- macf1a (microtubule actin crosslinking factor 1a)
- rpl5a (ribosomal protein L5a)
- frem3 (Fras1 related extracellular matrix 3)
- col2a1a (collagen, type II, alpha 1a)
- pde6c (phosphodiesterase 6C, cGMP-specific, cone, alpha prime)
- slc6a9 (solute carrier family 6 member 9)
- ngs (notochord granular surface)
- opn1lw2 (opsin 1 (cone pigments), long-wave-sensitive, 2)
- col4a6 (collagen, type IV, alpha 6)
- dla (deltaA)
- epha4a (eph receptor A4a)
- tbx2a (T-box transcription factor 2a)
- smyhc1 (slow myosin heavy chain 1)
- slc4a4a (solute carrier family 4 member 4a)
- nr2f1a (nuclear receptor subfamily 2, group F, member 1a)
- col4a5 (collagen type IV alpha 5 chain)
- slco1d1 (solute carrier organic anion transporter family, member 1D1)
- otpa (orthopedia homeobox a)
- mdka (midkine a)
- foxo4 (forkhead box O4)
- slc1a2b (solute carrier family 1 member 2b)
- tnnt3a (troponin T type 3a (skeletal, fast))
- smyd1a (SET and MYND domain containing 1a)
- chrnd (cholinergic receptor nicotinic delta subunit)
- nr2f2 (nuclear receptor subfamily 2, group F, member 2)
- egfl6 (EGF like domain multiple 6)
- gsk3ba (glycogen synthase kinase 3 beta, genome duplicate a)
- myo1b (myosin IB)
- calb2b (calbindin 2b)
- apoba (apolipoprotein Ba)
- cyp3a65 (cytochrome P450, family 3, subfamily A, polypeptide 65)
- ascl1b (achaete-scute family bHLH transcription factor 1b)
- col2a1b (collagen, type II, alpha 1b)
- atp2a1 (ATPase sarcoplasmic/endoplasmic reticulum Ca2+ transporting 1)
- mylpfa (myosin light chain, phosphorylatable, fast skeletal muscle a)
- aldh7a1 (aldehyde dehydrogenase 7 family, member A1)
- ndrg4 (NDRG family member 4)
- apoa4b.1 (apolipoprotein A4 b, tandem duplicate 1)
- vsx1 (visual system homeobox 1 homolog, chx10-like)
- vdac2 (voltage-dependent anion channel 2)
- col18a1a (collagen type XVIII alpha 1 chain a)
- robo2 (roundabout, axon guidance receptor, homolog 2 (Drosophila))
- fabp1b.1 (fatty acid binding protein 1b, tandem duplicate 1)
- sptan1 (spectrin alpha, non-erythrocytic 1)
- vim (vimentin)
- six3b (SIX homeobox 3b)
- sox5 (SRY-box transcription factor 5)
- col1a1b (collagen, type I, alpha 1b)
- pgk1 (phosphoglycerate kinase 1)
- mef2ca (myocyte enhancer factor 2ca)
- slc6a5 (solute carrier family 6 member 5)
- fras1 (Fraser extracellular matrix complex subunit 1)
- scn8aa (sodium channel, voltage gated, type VIII, alpha subunit a)
- atp1a2a (ATPase Na+/K+ transporting subunit alpha 2a)
- glra1 (glycine receptor, alpha 1)
- otpb (orthopedia homeobox b)
- rbp4 (retinol binding protein 4, plasma)
- pax6a (paired box 6a)
- meis1b (Meis homeobox 1 b)
- irx4a (iroquois homeobox 4a)
- igfbp2a (insulin like growth factor binding protein 2a)
